# face development

Organism: Homo sapiens
Source: Harmonizome dataset GO Biological Process Annotations
Set type: biological process
Association: gene-biological process associations from curated gene annotations
Measurement: association by literature curation

The biological process whose specific outcome is the progression of a face from an initial condition to its mature state. The face is the ventral division of the head. (Gene Ontology, GO_0060324)

Genes (11):
RARA, CHD7, SOX3, GRHL2, ALDH1A2, HOXB3, ZFAND5, ALDH1A3, WNT5A, ITGA4, RARG

Link: http://amigo.geneontology.org/amigo/term/GO:0060324
